xenophagy
Bos taurus, Gene Ontology annotations

The selective degradation of intracellular pathogen or some part of an intracellular pathogen (e.g. viral capsid) by macroautophagy.

Identifier: GO:0098792
Parent terms: is a macroautophagy; part of defense response to other organism
Aspect: biological process
Evidence codes: IBA biological aspect of ancestor; IEA electronic annotation; ISS sequence or structural similarity

Genes annotated directly (2):
- LGALS8 (galectin 8): involved in, IEA
- CALCOCO2 (calcium binding and coiled-coil domain 2): involved in, ISS; IBA
